BL8602 (MAST2)
Homo sapiens, Harmonizome dataset NURSA Protein Complexes

Set type: protein complex
Association: protein-protein complex associations by identification of protein in complex recovered using IP-MS
Measurement: protein complex by immuno-precipitation followed by mass spectrometry

Genes (138):
ACTG1, ACTG2, ACTL6A, AHNAK, AK1, ALDOA, ANP32B, ARAP2, C4B, CA3, CALD1, CCT6A, CCT8, CKM, CLTC, CPSF7, CRBN, CTTNBP2NL, DARS1, DDX17, DDX19A, DDX5, DSP, EEF1A1, EEF1A2,
EEF1D, EEF1G, EIF3C, ENO1, ENO3, FABP3, FASN, FLNA, FLNB, FUBP1, GCN1, GOT1, GPI, GTF2I, HLTF, HNRNPA1, HNRNPA2B1, HNRNPK, HNRNPU, HSP90AA1, HSP90AB1, HSPA1B, HSPA2, HSPA5, HSPA6,
HSPA8, HSPB1, HSPD1, IARS1, JUP, LDHA, LIMCH1, LMNA, MAD1L1, MAP3K5, MAST2, MATR3, MCRS1, MDH1, MOB4, MYH10, MYH14, MYH9, NDRG1, NONO, NUCLEOLIN, NUDT21, NUMA1, PARP1, PCBP1,
PCBP2, PCBP3, PCMTD1, PCNA, PEBP1, PGK2, PGM1, PHGDH, PKM, PPP2CB, PPP2R1A, PPP2R1B, PRDX1, PRDX2, PRDX6, PSMD5, PTBP2, PYGM, RAD50, RBBP4, RBBP7, RFC3, RFC4, RILPL2, RUVBL1,
RUVBL2, SAR1A, SF3A1, SF3B2, SF3B4, SFPQ, SHMT1, SHMT2, SMARCC2, SMARCE1, SMC3, SNRNP200, SNRPE, SPTAN1, STRIP1, STRN, STRN3, STRN4, TARDBP, TCP1, TOP2A, TOP2B, TPI1, TPM3, TPM4,
TPR, TRIP13, TUBA1C, TUBA3E, TUBA4A, TUBB, TUBB2A, TUBB3, TUBB4B, TUBB6, TUBB7P, U2AF1, VIM
